GO term: cellular response to misfolded protein
Species: Escherichia coli K-12
Database: Gene Ontology annotations
Description: Any process that results in a change in state or activity of a cell (in terms of movement, secretion, enzyme production, gene expression, etc.) as a result of a misfolded protein stimulus.
Identifier: GO:0071218
Parent terms: is a cellular response to topologically incorrect protein; is a response to misfolded protein
Aspect: biological process
Evidence codes: IMP mutant phenotype

Genes annotated directly (1):
- degS (serine endoprotease): acts upstream of or within, IMP PMID:12679035
